# PKAgamma

Organism: Homo sapiens
Source: KEA3, NetworKIN library
Content: substrates predicted by NetworKIN

Predicted substrates (206):
ABCC8, ACACB, ADCY1, ADCY3, ADCY6, ADCY8, ADCY9, ADRB1, ADRB2, AKAP12, AKAP4, APC, AQP2, AR, ARHGDIA, ATF4, BAD, BCL2L11, BRAF, BRCA1, CABP4, CACNA1H, CACNA1S, CACNB1, CACNB2,
CACNB4, CACNG2, CACNG3, CACNG8, CARD11, CD2AP, CDC25A, CDC25C, CETN2, CFTR, CGN, CLASP1, CLDN5, CLIP1, CREB1, CREBBP, CSNK1D, CTNNB1, DAP3, EP300, EPB41L1, ESR1, ETV5, EZR, FOS,
FXYD1, GJA1, GJB1, GJD2, GLI1, GLI2, GLI3, GLUD1, GRIA1, GRIA2, GRIA4, GRIK1, GRIN2A, GRIN2B, GRIN2C, GRIN2D, GRK7, GRM3, GRM7, GUCA1B, HCFC1, HNF4A, HSPB6, IGF1R, IL2RA,
INCENP, IQGAP1, IRS1, IRS2, ITGA4, ITPR2, ITPR3, KCNB1, KCNH2, KCNJ1, KCNJ11, KCNJ13, KCNJ8, KCNMB4, KCNN4, KCNQ1, KCNU1, KIF17, LIPE, LRPAP1, MAP2, MAP3K7, MAPK1, MAPK3, MLXIPL,
MYLK, MYLK2, NCOA3, NCOR1, NF2, NFE2, NHERF1, NMT2, NRIP1, PAK4, PCNT, PDE11A, PDE1B, PDE3A, PDE3B, PDE4A, PDE4B, PDE4C, PDE4D, PDE5A, PDE7B, PDE8A, PDE8B, PFKFB1, PFKFB2,
PFKFB3, PFKL, PGR, PI4KB, PIK3CD, PIK3R5, PIP5K1B, PLCB3, PLEC, PLIN1, PLK1, PNPLA2, POLR2A, PPP1R12A, PPP1R13L, PPP1R1A, PPP3CA, PRKAA2, PRKACA, PRKACG, PRKAR1A, PRKAR1B, PRKAR2A, PRKAR2B, PRKCA,
PRKCG, PRKD1, PRKD3, PRKDC, PRL, PRR7, PSEN1, PTK2B, RAF1, RALA, RAP1A, RAPGEF2, RAPGEF6, RARA, RASGRF1, RASGRF2, RB1, RCHY1, RELA, RHOA, RTN4, RYR2, SCN5A, SETD2, SLC12A2,
SLC9A3, SNAP25, SOX9, SPN, SRC, SRI, STAR, STK11, SYN1, SYTL1, TCF7L2, TGFB1I1, TH, TJP1, TJP3, TNNI3, TP53BP2, TPH1, TRPC3, TRPC6, TUBGCP3, USF1, VAMP2, WRN, WT1,
XIAP, XRCC6, YWHAB, YWHAH, YWHAZ, ZFHX3
